# TG(20:3(5Z,8Z,11Z)/18:1(11Z)/22:5(7Z,10Z,13Z,16Z,19Z))

Organism: Homo sapiens
Source: Harmonizome dataset HMDB Metabolites of Enzymes
Set type: metabolite
Association: protein-metabolite associations by manual literature curation
Measurement: association by literature curation

Genes (34):
CETP SLC27A1 CES1 DGAT2 CPT1B PNLIP PNPLA4 LIPA P4HB MGLL APOC3 APOA1 DGAT1 PNLIPRP1 MOGAT3 CD36 LPL PNLIPRP2 LIPE LIPC MOGAT1 PLB1 MOGAT2 MTTP APOA5
CEL LIPG LIPF APOA4 PNPLA3 APOB APOE CPT1A CPT2

Link: http://www.hmdb.ca/metabolites/HMDB51046
